negative regulation of cell size
Gallus gallus, Gene Ontology annotations

Any process that reduces cell size.

Identifier: GO:0045792
Synonyms: down regulation of cell size; down-regulation of cell size; downregulation of cell size
Parent terms: is a regulation of cell size
Aspect: biological process
Evidence codes: IEA electronic annotation

Genes annotated directly (2):
- DEPTOR (DEP domain containing MTOR-interacting protein): involved in, IEA
- CAV3 (caveolin 3): involved in, IEA
